Zfp451 (zinc finger protein 451)
Mus musculus, DoRothEA, low-confidence levels D and E

Confidence scale: A (highest, curated) to E (lowest, predicted from motifs or co-expression)

Confidence E, positive mode of regulation (544):
2410004B18Rik, 5730480H06Rik, Abca5, Abcb7, Abhd18, Acot7, Aebp2, Aff4, Ago3, Agtpbp1, Ahctf1, Ahi1, Akap9, Alg9, Angel2, Ankhd1, Ankra2, Ankrd10, Ankrd12, Ankrd13c, Ankrd28, Arglu1, Arhgap12, Arhgap29, Arhgef7,
Arid2, Arid4a, Arid4b, Arih1, Arl5b, Arnt, Asb14, Asxl1, Atad2b, Atad5, Atf2, Atg12, Atg14, Atg2b, Atosa, Atp13a3, Atp6v0a2, Atp6v1c1, Atp7a, Atrx, Atxn7, Auh, Avl9, Banf1, Bard1,
Baz2b, Bclaf1, Bdp1, Bptf, Braf, Brwd1, Brwd3, Btaf1, C9orf72, Cacul1, Capn7, Casd1, Ccar1, Ccdc174, Ccdc186, Ccdc50, Ccdc66, Ccdc82, Ccnc, Ccnh, Ccnl1, Ccnt1, Ccnt2, Ccp110, Cd46,
Cdc27, Cdk17, Cdk8, Cenpc1, Cep350, Cep44, Cep57, Cep57l1, Cep85l, Cep95, Cfap69, Cflar, Chd1, Chd2, Chic1, Clip4, Clk1, Clpp, Cnot2, Cnot6l, Cox6b1, Cox8a, Cplane1, Cpsf6, Crbn,
Crebrf, Crebzf, Cryzl1, Ctdspl2, Cul4a, Cwc25, Cwf19l1, Cyld, Dcaf8, Dcp2, Dcun1d2, Dcun1d4, Ddhd1, Ddhd2, Ddx39b, Ddx42, Ddx47, Dennd4a, Dennd6a, Dgkh, Dhx36, Dicer1, Dis3, Dmxl1, Dnajb14,
Dnajc27, Dnhd1, Dnm1l, Donson, Dop1a, Dpy19l4, Edrf1, Elf2, Elk4, Elp2, Emsy, Entpd4, Entpd4b, Eny2, Epb41l5, Eps15, Ercc3, Ero1b, Etnk1, Fam133b, Fam76b, Fam91a1, Far1, Fbxo3, Fbxw2,
Fbxw7, Fgfr1op2, Fhip2a, Flvcr1, Fmr1, Fnbp4, Fndc3a, Fnip1, Foxj3, G2e3, Gadd45gip1, Gan, Gapvd1, Gatad1, Gatad2b, Gcc2, Gcfc2, Get3, Gk5, Glmn, Golt1b, Gpatch2l, Gpsm2, Gsap, Haus3,
Haus6, Hcfc2, Hgsnat, Hmbox1, Hnrnpd, Hnrnpdl, Hnrnph1, Hook3, Hsf2, Hspbp1, Hycc2, Ikzf5, Ing3, Ino80d, Ist1, Itch, Jmjd1c, Kansl3, Kctd3, Kctd9, Kdm1a, Kdm3a, Kdm7a, Klhdc1, Klhl24,
Krit1, Lage3, Larp4b, Lats1, Lin7c, Lonrf1, Lrch3, Lrig2, Lrrfip2, Lsm8, Luc7l2, Luc7l3, Lyst, Malt1, Map3k2, Map4k3, Map4k5, Mapk8, Marchf6, Marchf7, Maskbp3, Mbtd1, Mdm2, Mdm4, Med13,
Med23, Mfn1, Mfsd8, Mib1, Micu3, Mier1, Mier3, Miga1, Mob1b, Mon2, Mre11a, Mrpl24, Mrpl32, Mrpl51, Mrps34, Mrrf, Msi2, Mtf2, Mtr, Mysm1, N4bp2l2, Naa16, Naa25, Naa35, Nadk2,
Napb, Napg, Ndufb3, Ndufb7, Necap1, Nek7, Nemp1, Nhlrc2, Nhp2, Nipbl, Nktr, Nmd3, Npat, Nphp3, Nr2c1, Nr2c2, Nsd3, Nufip2, Nup54, Nup58, Odf2l, Odr4, Orc2, Ormdl2, Otud4,
Pafah1b1, Pan3, Paqr3, Pawr, Paxbp1, Pcf11, Pde8a, Peli2, Pex1, Phc3, Phf10, Phf20l1, Phf3, Phip, Phtf2, Pi4k2b, Pias2, Pigl, Pik3c2a, Pikfyve, Pip5k1a, Pkn2, Plekha1, Plekha3, Pmpcb,
Pmvk, Pnisr, Poc1b, Polk, Polr2l, Polr3e, Pou2f1, Ppfia1, Ppm1d, Ppp1ca, Ppp1r12a, Ppp4r3a, Ppp6r3, Prkaa1, Prkci, Prkd3, Prpf39, Prpf4b, Psme4, Ptar1, Ptbp2, Pum2, Rab12, Rab1b, Rab2b,
Rad54l2, Ralgapa1, Rapgef6, Rars2, Rasa2, Rbak, Rbbp6, Rbm17, Rbm25, Rbm26, Rbm28, Rbm39, Rbm5, Rbpj, Rc3h1, Rc3h2, Rcor3, Rev1, Rfx3, Ric1, Rictor, Rif1, Rint1, Riok3, Rlf,
Rlim, Rmp64, Rnf138, Rnf138rt1, Rnf146, Rnf19a, Rnf217, Rnmt, Ro60, Rora, Rpain, Rprd1a, Rps6kb1, Rspry1, Rsrc2, Rufy2, Ryk, S100pbp, Sac3d1, Scaf11, Scyl2, Sdccag8, Sec24b, Senp5, Senp6,
Senp7, Sepsecs, Setd5, Sf3b1, Sf3b5, Siah1a, Siah1b, Sigmar1, Sin3b, Sirt1, Slc15a4, Slc25a11, Slc25a36, Slc30a7, Slc39a3, Slc4a5, Slc4a7, Sltm, Smad4, Smad5, Smc5, Smchd1, Smurf2, Snhg4, Snrpa1,
Snx13, Snx25, Socs4, Spag9, Srpk2, Srrm1, Srsf10, Srsf11, Srsf5, Ss18l1, Strn3, Suds3, Supv3l1, Suz12, Taf11, Taf2, Tapt1, Tasor, Tbc1d12, Tbc1d15, Tbc1d23, Tbk1, Tbp, Tbrg1, Tcerg1,
Tent2, Tent4a, Tet2, Tex56, Thoc1, Thoc2, Tial1, Timm8b, Tle4, Tmem161b, Tmem223, Tmem250, Tmem41b, Tmem67, Tmf1, Tnks, Tnks2, Tnrc6a, Tnrc6b, Tpp2, Trappc1, Trappc6b, Trim33, Trmt11, Trp53inp1,
Trpm7, Tspo, Tsr3, Ttbk2, Ttc17, Ttc21b, Ttc32, Tut4, Tut7, Txlng, U2af1, U2surp, Uba6, Ube2w, Ubr1, Ubr2, Ubr3, Ubr5, Ubxn4, Ufm1, Uhrf2, Uqcc3, Uqcr10, Uqcr11, Uqcrh,
Usp12, Usp15, Usp16, Usp24, Usp3, Usp33, Usp45, Usp47, Usp48, Usp53, Uspl1, Vamp4, Vcpkmt, Vps13c, Vps36, Vps54, Wac, Wdr26, Wdr33, Wdr37, Wdr75, Wrn, Wsb1, Xrn1, Yod1,
Ythdc1, Ythdc2, Zbtb11, Zbtb35, Zbtb44, Zc3h11a, Zc3h11d, Zc3h14, Zc3h6, Zc3h7a, Zcchc8, Zdbf2, Zdhhc17, Zdhhc6, Zfc3h1, Zfp12, Zfp160, Zfp207, Zfp280c, Zfp280d, Zfp30, Zfp326, Zfp354b, Zfp397, Zfp445,
Zfp449, Zfp507, Zfp566, Zfp638, Zfp654, Zfp655, Zfp791, Zfp800, Zfp9, Zkscan1, Zkscan16, Zkscan8, Zmym2, Zmym5, Zmym6, Zng1, Zranb2, Zup1, Zzz3
